# oncostatin-M receptor activity

Organism: Gallus gallus
Source: Gene Ontology annotations
Aspect: molecular function
Evidence codes: IBA biological aspect of ancestor; IEA electronic annotation

Combining with oncostatin-M and transmitting the signal from one side of the membrane to the other to initiate a change in cell activity.

Genes annotated directly (3):
- OSMR (oncostatin M receptor): contributes to, IBA; IEA
- IL6ST (interleukin 6 signal transducer): contributes to, IEA | enables, IEA
- LIFR (LIF receptor subunit alpha): contributes to, IBA; IEA

Identifier: GO:0004924
Parent terms: is a cytokine receptor activity
